malate transmembrane transporter activity
Drosophila melanogaster, Gene Ontology annotations

Enables the transfer of malate from one side of a membrane to the other. Malate is a chiral hydroxydicarboxylic acid, hydroxybutanedioic acid. The (+) enantiomer is an important intermediate in metabolism as a component of both the TCA cycle and the glyoxylate cycle.

Identifier: GO:0015140
Parent terms: is a C4-dicarboxylate transmembrane transporter activity
Aspect: molecular function
Evidence codes: IBA biological aspect of ancestor; IDA direct assay; ISS sequence or structural similarity

Genes annotated directly (6):
- CG16736 (uncharacterized protein): enables, IBA
- CG1907 (uncharacterized protein): enables, ISS (part of malate-aspartate shuttle)
- CG6893 (uncharacterized protein): enables, IBA
- Dic1 (Dicarboxylate carrier 1): enables, IDA PMID:21130726; IBA
- Dic2 (Dicarboxylate carrier 2): enables, IBA
- sea (scheggia): enables, IDA PMID:18515854

Shown not to apply (1):
- Dic3 (Dicarboxylate carrier 3): enables, IDA PMID:21130726
